# Congenital heart block

Organism: Homo sapiens
Source: Enrichr library Rare Diseases AutoRIF Gene Lists
Set type: genes associated with a disease
Resource: https://amp.pharm.mssm.edu/geneshot/

Genes (78):
SKP1, TTN, CD47, KIF11, HLA-C, TTPA, RAPGEF3, CD28, CXCL10, OLAH, FAS, CRP, HLA-A, SLA, TLR7, CAD, SNRPN, TPM3, HP, RHO, C2, TLR8, CD4, ACR, TG,
CHIA, HLA-B, CXCL3, C3AR1, TGFB1, TNF, HAL, EDN1, APCS, C3, RO60, TIMP3, NODAL, HLA-DQA1, CA2, CAV1, GLS, MSN, HLA-DQB1, RSAD2, C4B, CACNA1D, C6, SSB, SCN5A,
NMU, IFI44L, HIF1A, LAMB3, BAD, TEF, CACNA1C, CACNA1G, MANEA, EMD, ZP3, LUM, MX2, MAL, KIT, GAL, NAV1, POLE, SIGLEC1, DAP, TRIM21, SNRPF, F2R, COIL, MEFV,
C4A, SMAD2, HLA-DRB1
